GO term: aminoacylase activity
Species: Homo sapiens
Database: Gene Ontology annotations
Description: Catalysis of the reaction: an N-acyl-L-amino acid + H2O = a carboxylate + an L-amino acid.
Identifier: GO:0004046
Parent terms: is a hydrolase activity, acting on carbon-nitrogen (but not peptide) bonds, in linear amides
Aspect: molecular function
Evidence codes: IBA biological aspect of ancestor; IDA direct assay; IEA electronic annotation; ISS sequence or structural similarity; TAS traceable author statement

Genes annotated directly (3):
- ACY1 (aminoacylase 1): enables, IDA PMID:12933810; TAS PMID:1707030; IEA; IBA
- ACY3 (aminoacylase 3): enables, ISS; IBA; IEA
- DARS1 (aspartyl-tRNA synthetase 1): enables, TAS PMID:8449960

Genes annotated directly: enables, IEA (4):
PTER PM20D1 FAAH CAT
